# arsenite transport

Organism: Aspergillus nidulans FGSC A4
Source: Gene Ontology annotations
Aspect: biological process
Evidence codes: IBA biological aspect of ancestor

The directed movement of arsenite into, out of or within a cell, or between cells, by means of some agent such as a transporter or pore.

Genes annotated directly (1):
- ANIA_04101 (arsenic resistance protein): involved in, IBA

Identifier: GO:0015700
Parent terms: is a transport
